PKA-mediated phosphorylation of CREB
Homo sapiens, Harmonizome dataset Reactome Pathways 2024

Link: https://reactome.org/PathwayBrowser/#/R-HSA-111931
Set type: pathway
Association: protein-pathway associations from curated pathways
Measurement: association by literature curation

Genes (20):
PRKACG, PRKAR2B, PRKAR1A, ADCY1, CALM1, NBEA, ADCY3, PRKAR2A, ADCY4, PRKACB, PRKX, ADCY8, ADCY2, ADCY7, ADCY9, PRKACA, ADCY5, PRKAR1B, CREB1, ADCY6
